Organism: Homo sapiens
Source: miEAA, miRWalk GO mature

microRNAs (34):
hsa-let-7b-5p, hsa-miR-1-3p, hsa-miR-122-5p, hsa-miR-1226-3p, hsa-miR-124-3p, hsa-miR-133a-3p, hsa-miR-155-5p, hsa-miR-17-5p, hsa-miR-181a-5p, hsa-miR-183-5p, hsa-miR-185-5p, hsa-miR-192-5p, hsa-miR-193b-3p, hsa-miR-196a-5p, hsa-miR-197-3p, hsa-miR-215-5p, hsa-miR-222-3p, hsa-miR-24-3p, hsa-miR-26b-5p, hsa-miR-30a-5p, hsa-miR-30c-5p, hsa-miR-320a-3p, hsa-miR-331-3p, hsa-miR-335-5p, hsa-miR-346,
hsa-miR-377-3p, hsa-miR-378a-3p, hsa-miR-513a-3p, hsa-miR-652-3p, hsa-miR-7-5p, hsa-miR-744-5p, hsa-miR-92a-3p, hsa-miR-92b-3p, hsa-miR-96-5p

microRNA set: GO0006749 glutathione metabolic process
